Disease: Genitopatellar Syndrome
Species: Homo sapiens
Database: Rat Genome Database disease ontology annotations
Identifier: DOID:9005520
Synonyms: Absent Patellae, Scrotal Hypoplasia, Renal Anomalies, Facial Dysmorphism, and Mental Retardation; GTPTS
Parent terms: is a intellectual disability; is a syndrome; is a Urogenital Abnormalities; is a Psychomotor Disorders; is a Craniofacial Abnormalities
Evidence codes: EXP inferred from experiment; IAGP association of genotype and phenotype

Genes annotated directly (1):
- KAT6B (lysine acetyltransferase 6B): EXP from CTD; IAGP from ClinVar; IAGP from OMIM; 9 more
